Cardiovascular Diseases
Mus musculus, miEAA, miRWalk Diseases mature

microRNAs (7):
mmu-miR-100-3p, mmu-miR-21a-5p, mmu-miR-132-3p, mmu-miR-206-3p, mmu-miR-133a-3p, mmu-miR-100-5p, mmu-miR-132-5p
